Organism: Homo sapiens
Source: GTRD 20.06 (part 9 of 9)
Method: at least one ChIP-seq meta-cluster of the factor in the promoter, -1000 to +100 bp from the transcription start site

Bound genes, continued:
ALDH8A1, SYN1, IL12A, IL20, DHX8, MIR4740, LOC124904048, ADPGK-AS1, PLAC9, AC005954.1, NOP35P1, ENSG00000279284, LINC02950, SLC12A7, SBDSP1, RAD17, CELA3B, DMAP1, IMPACT, ZNF425, WDR1, WNT8A, RBM27-POU4F3, LRP6, TPP1,
EGOT, ENSG00000176183, TAGAP, LINC02863, KCNC1, RPS9, PRR14L, TMEM183AP2, VDR, AC106795.5, AC136628.4, STUM, ENSG00000228347, ENSG00000283208, DEAF1, ZC3H13, AL583810.3, LOC100289479, VAT1, SLC30A1, ZNF20, OR4D1, ENSG00000215380, NACA4P, EHMT2,
SMARCAL1, AC004771.3, UHMK1, CYS1, ENSG00000213962, INTS12, MYO1C, ITGA2B, PLEKHG1, TBCCD1, ENSG00000223797, ENSG00000272502, ENSG00000248626, RNA5SP96, KLHL20, DUSP16, PPFIA1, HEXA-AS1, ENSG00000277599, CTXN1, PORCN, AC110285.6, GSTK1, ENSG00000224407, RNU6-1158P,
AC010175.1, PPME1, AIFM3, LOC105374171, ENSG00000259215, LINC00635, MRPS6, BRK1P2, ENSG00000275674, NT5C, PM20D1, ACSBG1, PTHLH, ENSG00000233705, SLC39A8, AC004702.1, CFAP73, TLR1, PKD1L2, CDK4, RNU6-876P, NASP, PBLD, TEX15, SCRN3,
SLC52A2, RTF1, RBM15, AC003101.2, MYOZ1, RNA5SP505, PSTPIP1, ZNF184, ENSG00000253712, RN7SL319P, EIF2B5, AC092168.2, OR51E2, MTO1, ENSG00000267452, AL512408.1, ATP13A1, ANKRD17, SIMC1, DAO, SGMS1, PROM1, PRAMEF31P, ADAMTS17, HEY2,
OXLD1, LOC107984195, ENSG00000256879, AP001107.5, TRMT1L, SSU72-AS1, DPYSL3, HTATIP2, TRIM71, AIG1, SH3YL1, ALKBH2, SLC51B, PAXIP1-DT, TAGLN, ENSG00000260081, ZNF837, MTPN, MUC7, ENSG00000278999, SMIM14, AC242426.2, LINC01010, HORMAD2-AS1, ZNF322,
SEC61A1, STEEP1, MTFR2, ENSG00000272679, TRPC3, UBA7, RNF168, TPT1, RAET1L, AP000879.2, HIPK1, ADAMTS5, WNT3, ENSG00000257303, AL645941.3, NEK3, EVI5, ENSG00000283023, FCER1G, FCGRT, AC005307.1, PLAAT3, CCDC159, ENSG00000277444, GPRIN2,
ENSG00000237655, COX6B1P6, PPP6R3, CHCHD1, CSNK1A1P1, AL512598.1, SCNN1A, RPS15, FBXW9, LHFPL2, ENSG00000133961, ING2-DT, ENSG00000250619, ENSG00000268870, CCAR1, LGALS7B, AC113146.1, MAP2K7, ABLIM2, RALGPS1, CTBS, ENSG00000258010, INVS, MAFG-AS1, ENSG00000214796,
GPR20, TMEM14B-DT, ENSG00000236269, NCR3, NPFF, RN7SL564P, WASF1, RASSF2, ACD, ARHGAP17, MBD3L1, AC103724.3, NSUN7, CYCSP5, LOC105374971, NCAM1-AS2, ENSG00000251001, SENP3, SLC7A8, DPYD, ANKRD20A5P, FAM76A, ARL5A, VWA3B, RPL36AP27,
ENSG00000273734, AC073314.1, PRR9, USP2-AS1, RN7SKP118, PIP4K2A, RMDN1, CLASP1, PKM, NENF, GARIN2, NEIL1, LINC01485, HMMR, JMJD6, ENSG00000237118, LOC101928295, SELENOF, FAM153CP, BCAN-AS2, REX1BD, ZSCAN18, SOCS2, ADCK2, KDM6A,
GNB1, BKGD, BARHL1, ENSG00000259425, PRDX2, DNAJC18, ERG, AC091965.1, AL139383.1, BAK1, PPP2R2A, TRPC4AP, NQO2-AS1, LOC124905065, ENSG00000231160, EXOG, FGF14-IT1, AL139286.2, IL11RA, RIDA, GORASP1, AC005224.1, KBTBD11-AS1, SNX12, LOC105369167,
ARL2-SNX15, NIFKP4, PSD4, ENSG00000226200, RN7SL634P, ENSG00000233537, SNRNP70, AC100793.2, NELL1-AS1, ZNRF2, CSGALNACT2-DT, CHPF, RPS27, MAP3K2-DT, HOMER2, MSL3P1, ENSG00000248740, AC096536.2, ENSG00000271616, LOC124900179, MOSPD3, ENSG00000278969, ZNF780A, MT-TT, ZNF891,
DNAI2, TRIM46, RPUSD2, GGTA1, ENSG00000280454, ZNF653, LINC01843, GTF3C2-AS2, KMT5A, GABRA2, GUK1, ENSG00000214035, CDK16, SRRM2-AS1, UFSP2, NXT1, SLC16A6, ZSCAN5A-AS1, RNU6ATAC39P, TUBAP11, U62317.1, ENSG00000276670, MIR3142, ENSG00000261717, RHBDD1,
B9D1, ZNF566, ENSG00000260274, TMEM179, FTO, RASSF8-AS1, AC018653.1, C5orf34, ENSG00000224579, CIPC, MFAP3, TRIB1, PWWP2A, ENSG00000228067, RNU6-422P, WNT1, ZNF621, ENSG00000267321, ENSG00000280205, FAM114A2, RNU1-84P, ABCA17P, H2AC12, ENSG00000255734, Z93930.2,
PDZK1IP1, ENSG00000278582, POLR1A, MTMR12, ENSG00000223282, C15orf40, SLC35D3, ENSG00000248118, ENSG00000272896, PTPRD, ZNF490, TBC1D8B, STXBP4, LOC124902923, LOC391713, PTPRH, HEXIM1, BRI3, NMT1, CCNQ, AC139149.1, ANKRD11, AC010271.2, ENSG00000277486, HEXD,
ZNF33B, LINC01082, CNNM3, SSTR5-AS1, SYTL4, LINC03020, WDR64, AL023653.1, ENSG00000274225, UNC119B, AC096920.1, DIDO1, SSC5D, TMEM11, SLC31A2, NANS, RNU7-74P, MRAP2, THOC3, NME4, BBS2, NAT16, PDE6D, ENSG00000270441, IPMK,
LOC102724135, MROH2B, TRBV12-2, KCNJ6, EIF2AK3, SMG7-AS1, ZFP14, ENSG00000258689, OSBPL11, SYNE2, SLC27A5, ENSG00000226465, ZNF561-AS1, FDX1, FAR2-AS1, HLA-G, KAT7, LOC105377198, ADGRF1, UBL7, STAMBP, MIR1470, OR11L1, GPRC5C, MTCO1P54,
RPS25P10, ENSG00000245526, MROH7-TTC4, ENSG00000268595, DDX24, AC010336.1, AL662844.4, RPL37P11, ZSCAN16-AS1, NUS1, COL18A1, RBPJ, ZBTB1, BST1, PEMT, CHIT1, LILRA1, GLP2R, ENSG00000250385, EML2-AS1, ZNF433-AS1, AC063962.1, PGAP2, CCDC163, ARK2N,
DPY19L3-DT, DBF4B, LOC100418723, ENSG00000274775, PLXNA2, AIDA, THOC5, SF3A1, HNRNPA3, BIK, ENSG00000227988, ZNF18, TAF15, ENSG00000233377, ENSG00000253865, AC022144.1, LIMK2, TINF2, UBE2F, ENO2, GLG1, CD163L1, MIR4270, COL9A3, VSIR,
AP001269.4, KIRREL1, SPATA13, PARK7, RAMP2, CACHD1, ENSG00000274827, HUWE1, CHEK1, AC005614.1, KATNBL1, IL22, PON2, RPL27A, ENSG00000282508, NSD1, TYW2, TAX1BP1, PARD6A, SHE, COQ8B, NHLRC1, WDR26, AARSD1, AL449423.1,
ZC3H14, CRAT, RPS28P5, ZNF527, ZCCHC24, KCNJ4, SMIM35, LINC01778, ENSG00000188086, ENSG00000248444, PDE2A-AS1, WIPI2, ENSG00000226212, ENSG00000225510, AL391261.2, TRGV7, BTG3, SPX, LTN1, ARHGEF26-AS1, CDH2, ENSG00000259577, PXMP2, DDX3X, FBXO11,
AC073655.1, NBN, RNF32-DT, IFT88, SLC38A10, ZNF581, ENSG00000231856, GDF6, FABP6, HAUS6P1, ENSG00000232081, CKAP4, AC078828.1, PTMA, HID1, ENSG00000271949, ATP5MC3, DYSF, SPA17, AC016722.3, CAPS2, TTF2, TMEM143, C5orf22, GSTA9P,
TOMM70, CCR10, ENSG00000170089, YTHDC1, ENSG00000254509, ENSG00000254732, FAM222B, IST1, AL033528.2, IGDCC4, EML5, LOC124905290, AC015726.1, ENSG00000230757, GATA5, AC116348.1, SGPP2, TTC7B, AC064807.4, RBM45, OR1F2P, TEX10, ENSG00000265916, CLXN, H2BC4,
CD247, QDPR, LOC101928093, TMEM88, PCDHA5, IFT122, SGPP1, AQR, SAXO6, SNHG19, RNU6-263P, YIPF6, UROS, PCBP3, TBXT, ENSG00000254213, MORC1, ENSG00000255507, RASD2, OXA1L-DT, KLHL7, PRLR, ALDH3B2, TMPRSS11F, EPHB6,
RASGEF1B, CDC42EP2, ENSG00000233806, OR2F1, CNOT7, RNY1P11, AACS, SKA2, SEMA6A-AS1, LOC124902568, KCND2, C3orf62, ST3GAL3, ENSG00000264617, RHOBTB1, AC108681.1, STRBP, MIR7845, ZNF503-AS1, ENSG00000264186, ENSG00000233124, LACTB2, ZNF514, FER1L5, UHRF2,
GLIS3, CRACR2B, IFT20, DUSP6, AC067751.1, OGFRL1, ATRNL1, LETR1, RABL2B, SLC30A6-DT, AKT2, CDK6-AS1, ENSG00000261369, NAGPA, KARS1, CCDC137P1, LOC100287148, IBA57, ENSG00000259060, LINC00996, SIX1, AC080129.1, RSKR, ENSG00000224358, DAAM1,
NLRP7, AC015912.3, CAMK1, RIPOR2, LOC128071543, ENSG00000217801, C2orf42, RHBDD3, NFKB1, AC006042.1, CYP1A1, RPL10P3, C17orf113, PHLDB3, VIM, CLK3, CGB1, SLC6A20, NAB1, AC093668.2, ARLN, ENSG00000217825, SRRM1, SLC2A3, NFE2L3,
SUSD3, EIF2A, CHPF2, CTPS1, ENSG00000280117, SLC30A6, MUTYH, PRICKLE3, AC011389.2, ENSG00000280571, ENSG00000241622, DRC8, AC013724.1, LOC100420990, KLHDC3, AC104472.1, AC025580.3, TOP3B, TMPRSS3, PIK3CD, AC087612.1, LCE1C, C18orf54, ZNF428, LOC124906348,
LRRC59, ZNF286B, ECI2-DT, AC016831.1, TRAJ20, PRR36, POFUT2, HAGHL, ENSG00000272410, KCNMA1, IL36B, SEPHS1P6, DIO2-AS1, OR8B10P, DNAJB5, P3H3, RNA5SP291, MACIR, ATP1A1-AS1, PPP1R14B-AS1, AC010542.5, LHX8, ENSG00000244479, TMEM123, ENSG00000274310,
NR2F2, MAN1B1-DT, ENSG00000235513, DLL4, ATG14, CRIPT, ZSCAN5A, ASAP1, PTDSS1, LINC01876, KCTD16, LOC101927413, SETD1A, NSMCE3, LAMTOR4, RNU6-1289P, AC125421.2, NAA20, LINC01233, MIR373, SLC26A11, PAICS, MIR4470, EPC1-AS1, CLPB,
RNF150, FIGNL1, LAMTOR5-AS1, ENSG00000259987, NAP1L6P, ST7-OT4, ENSG00000234567, FAM181B, SMARCE1P7, TRCR1, AC016907.2, NAGLU, LOC105372253, ZNF407, DIS3, FSTL3, COG3, LATS1, RFKP3, YRDCP2, ENSG00000258895, POM121L2, RPRD2, LINC00334, CLDN8,
RNF222, TTC12-DT, TESPA1, ENSG00000230521, ENSG00000257341, STK26, ENSG00000261190, LINC00662, LOC105370769, PIGV, BBIP1, PYGO1, LTBP2, CD109-AS1, ENSG00000249774, ENSG00000244331, RNU6-541P, SREBF2, KLHDC8A, PREX2, PLAGL1, AC025287.2, MANEA-DT, PAFAH1B1, ENSG00000183929,
TMPO-AS1, P2RY6, RXYLT1-AS1, KDSR-DT, KRT8P22, CDC42BPA, MRPS24, CKLF-CMTM1, SCARF2, ADCYAP1R1, RNASEH2A, NINJ2-AS1, METTL3, TNRC6B, MIR3193, SRP9, ENSG00000280022, ENSG00000227002, EFR3B, HIP1R, C3orf38, ENSG00000248192, SNORD46, RPSA, EMC6,
ENSG00000257126, SMIM10L1, ENSG00000255872, PPP4R3A, ENSG00000235113, DLX1, DGAT1, MIR3691, EPS15-AS1, STXBP2, NIP7, ENSG00000266155, MIF4GD, ENSG00000227968, CEBPE, TSHZ1, SLC33A1, FGF9, RNU6-9, TTC39A-AS1, PLPPR1, NPHP3, LHX4, ANGPTL1, TRBV9,
CCDC92B, AC034229.1, C11orf71, RN7SL402P, ENSG00000225650, POU2F2, IPO8P1, ENSG00000265257, BUD23, ENSG00000265574, RN7SL624P, LOC124904441, VEGFA, MLEC, LINC03050, SIX2, H2AC8, KIF20B, AVPI1, ZNF366, AC245187.1, BAP1, AL360012.1, AGO1, ENSG00000283229,
UPB1, ENSG00000281071, EAF1, ZNF699, RNF32, AL160408.5, MARCHF9, SCTR-AS1, ENSG00000254944, BRIX1, SLC2A4, ENSG00000205955, NDOR1, MANBA, ZSCAN30, MRPL20-AS1, VN1R35P, FAM3A, FAM86JP, TIGD5, ENSG00000249206, UBE3B, SERPINE1, GLB1, ENSG00000279450,
AL392086.1, AL592402.1, TBCD, IDH2, ENSG00000250629, LINC02128, AL353803.4, TMEM272, PPP4R3B-DT, AC090527.3, CRHR1, ZBTB44, AL136146.2, RAB22A, AL034428.1, ORC2, ENSG00000251535, AL139317.3, LYPD1, D2HGDH, HIST2H2BB, MOV10, ZNF256, RCHY1, PCSK7,
VPS39, MCPH1-DT, ENSG00000197943, ATG5, PRRC2B, BET1, YLPM1, RAB29, PLEKHH1, AC008555.3, PLCG1-AS1, AL132796.1, TRBV27, AC106864.1, AL034548.1, PRAMENP, ACP2, CZIB-DT, BLTP2, ADISSP, CCAR2, TOX, C10orf53, ATG10, MBNL1,
SEC31A, RPLP0, DNAJB12, ENSG00000225165, NCCRP1, CD9, LAMTOR5, HNRNPC, YIF1B, PARD3B, ENSG00000280717, ZFY, TOP3A, RBM28, SCAF4, ENSG00000267191, RN7SL706P, MIR1302-3, ABI2, ZBTB49, GNGT1, PAN2, ENSG00000249830, LOC124902079, ENSG00000281010,
ARL4C, PRKAG2, PSMA2, TMED2, CACNA1G-AS1, TMEM131L, ERMN, TBC1D31, KIAA0825, FCHO1, RAC1, AC006967.2, AL359317.1, RAPGEF4, ENSG00000279942, CDC42EP4, SF3A2, MED11, BLVRB, ENSG00000170919, ENSG00000234026, ZP2, MLX, LRRC3-DT, ENSG00000276960,
HSPA4, SPPL2B, ENSG00000257839, GCHFR, GDF15, HAPLN2, LINC01567, LNCTAM34A, AC090023.2, SNORD29, ACTL6B, MSH3, DGKH, HK2, GABRG3, ZFTA, GPATCH4, PIN4, SORD2P, ADRA1D, USP28, ABHD16A, KBTBD11-OT1, ENSG00000224441, LOC105377155,
AC104836.1, ENSG00000237517, ZBTB16, RBMX2P1, AL445685.1, ENSG00000198948, ZNRF3-AS1, HLA-DMB, ENSG00000246250, ENSG00000277269, DUSP22, AC005972.3, PCSK9, HOXA1, GIPC1, CEP85, MRPL36, SCAF1, ENSG00000257847, CLMB, CLEC4OP, KANK3, CUEDC2, TCTN2, CPQ,
AC020659.2, AC010273.3, NDUFA13, ENSG00000227905, AC026471.5, MPDU1, TFB1M, ENSG00000223669, MT-TN, PDGFC, NODAL, AC123595.1, KCNH4, MRM1, CUTC, ACVR2B, AC018685.2, ACBD4, CYB5R4, CIART, AC011676.1, SNX1, TIMM10B, PRUNE1, CEP192,
GAL3ST4, ENSG00000228112, RPSAP54, AKAP1-DT, CHD7, IGSF22, CMC4, FBXL13, LY75, AL139099.1, MAPK6-DT, GPBP1L1, DNAJB8-AS1, AC008750.5, MIR3185, TMTC1, ENSG00000259086, ACAT1, ADGRB2, TRBV12-4, OR2K2, SPAG4, MFN1P1, DROSHA, ATP8B2,
AC009831.1, SHISA3, SIL1, PTGES3P4, ARHGAP11A, CAAP1, POLE2, SLC5A3, MOB3C, KC877392.1, ENSG00000279129, ABCB8, ADRA1A, LNX1-AS1, TTLL1, NBR1, SCAANT1, AC112721.2, UBXN8, SLC25A18, ENSG00000270591, MORN1, LCEP1, VANGL1, TARBP1,
GMPR2, AC026765.2, IPO7, CSMD2-AS1, LINC02093, MTDHP3, AC139491.3, FDFT1, LMO1, KLF14, AC092535.4, EFCAB13, PINK1, ZNF784, ENSG00000228750, BIRC5, KIF9, LOC124904890, KIF26B-AS1, COPG1, FZD4-DT, AC044839.2, STRN, RPS26P9, ARSL,
SYVN1, ZNF169, ZNF550, CCDC171, ENSG00000264589, TIGAR, C19orf25, GRIPAP1, RPS23, PREB, ENSG00000270822, RNU12, AC018761.2, AMOT, CDC42SE2, LOC283683, AGO4, C20orf204, YWHAB, SIDT2, MAIP1, RN7SKP8, ENSG00000232437, MOB3A, MAPK14,
AP000892.3, ANLN, LOC124903931, PFKL, PPP1CC, BTF3, ENSG00000244649, ENSG00000235280, NUP62, CD160, ENSG00000261612, NPC1, ENSG00000257921, ZNF470-DT, CEMIP2, RPL35P5, PDXP, CD163, MLYCD, VRK2, RFX3, LOC124900555, RNU5A-1, LINC00283, ENKUR,
ENSG00000244560, LYSMD3, CAPZA1, CYRIA, REXO5, C14orf39, RGMB-AS1, LINC01547, SLC25A13, CLDN12, LINC01531, NKAIN4, DHX33, FLYWCH2, ARL14EPL, ARHGAP12, ENSG00000215094, CHKB, MGC16275, TTC3, AKR1A1, CDIP1, LRRFIP2, COL4A2, ERICH6,
CELSR3, AC010451.1, TBR1, AC108863.2, PKHD1-AS1, RPN2, ENSG00000257611, CDK5R2, ENSG00000230444, RNU4-2, MINDY3, ANKRD13C-DT, LINC01366, ENSG00000267475, ACY3, ENSG00000278773, FRG1BP, SMIM23, LAMP3, UGP2, LINC02860, LOC105374524, TRIM15, AC009531.1, ZNF385A,
CBX8, ENSG00000256627, NEUROG2, OR7E2P, SLC36A4, CAPZB, GSTZ1, AK9, CCDC191, GNRHR2, ENSG00000282980, PCDH1, MACROD2, TTLL5, ENSG00000267312, ITSN1, AC097639.1, INHBB, POLE4, FIBCD1, MMP28, REN, LINC02418, PERP, PLAT,
KITLG, AC005609.2, DNAH10, MIR7-3HG, OR13C6P, IDO1, RNA5SP239, IMPDH2, MIR4787, SURF6, TRPM7, ENSG00000280265, GEMIN6, ZSWIM5, RAB24, SHH, DBNDD2, EZH2, AC116351.2, AL117335.1, IGFBPL1, ENSG00000250574, ENSG00000224207, ENSG00000277500, AL132642.1,
CPS1, ENSG00000260641, IGF2BP2, RNU2-37P, SIPA1L1, ENSG00000251304, POU2F3, KLHL32, ERCC8, SLC2A2, ACP1, ENSG00000257513, PCDH8, ELN-AS1, ADAM5, AC078846.1, KLKP1, ZNF280C, NFATC4, RN7SKP273, LOC105370777, RNA5S12, TRAJ34, DDC, MYO9A-AS1,
UBE3C, ENSG00000213612, KRT8P28, FLOT2, B9D2, AC073508.3, AL109976.1, TWSG1, ENSG00000233937, MIR6888, DMAC2L, NAA50, GRIK1-AS3, TCP1, TOR1B, TXNL1, LNCMB1, ENSG00000255606, LOC124903770, ONECUT2, PLCH1, ENSG00000282827, CCT8P1, AC147067.1, PPOX,
FOCAD-AS1, ATL1, SEPHS2, ENSG00000279264, SUGT1P3, STUB1, RRAD, MPZ, NUCB1, ERCC6, CSF2RA, ENSG00000277602, DHX57, ENSG00000279014, ENSG00000277357, RPL15P11, ENSG00000259160, MARK4, ERN1, TDRD3, AP4S1, GNAQ, SLC1A2-AS2, LOC124904695, HOXC-AS1,
AL513523.3, ZNF384, RIOX2, AC032019.2, SH3GLB1, TMEM167A, MTPAP, LTA4H, RN7SKP38, ENSG00000283355, ENSG00000253445, ZCWPW2, PSMF1, ARHGEF18, AGRN, AC133550.3, ENSG00000213264, ENSG00000270893, CHRAC1, MPL, ENSG00000231169, CWC15, NPR3, TELO2, AP003555.1,
PTPN21, PGLS, AC010335.1, ENSG00000250979, LINC00958, CLMN, GALK1, TAS2R62P, RNU6-301P, BRD8, HDAC8, HECTD2, CU104787.1, ENO3, MTFMT, R3HCC1L, CENPV, ANKRD11-AS3, PLEKHJ1, TLE5, ENSG00000272384, RAB6D, IL17D, SLC22A15, ENSG00000217041,
ENKD1, ARPP21, CDK8, PYM1, ENSG00000253966, AC110048.2, IPO4, RECK, GREB1L, CPE, TRABD, IRAG1-AS1, UBTFL7, GPCPD1, MMP11, LOC107984643, AP003306.2, TNFRSF9, PHTF1, ENSG00000280607, ARMH4, TMEM267, LINC01743, HERC5, ENSG00000267604,
PLEKHG6, MIR4500HG, CBFB, ZSCAN23, MTTP, SPATA42, ACAD11, ME3, CSRP1, ENSG00000213209, HMGN1P15, HBP1, LINC01116, AC009487.3, CLDN14, RSPO1, KIAA1549, NAA25, ENSG00000227685, MIR335, CCP110, SMAD3-AS1, AC063976.1, MSANTD2, ENSG00000271711,
OCA2, ENSG00000236445, TAT-AS1, FOXN3, AL049569.1, ENSG00000224208, DERL2, TPM3P9, STK33, ZNF56P, AC105450.1, GPATCH11, MEIG1, RN7SL741P, AL162258.2, FTH1, LINC02372, ZNF445, ENSG00000250331, RUSF1, ST3GAL6, ENSG00000225063, FAM169BP, RAB10, ZNF101P2,
MTFP1, ENSG00000265799, RPS6KC1, VXN, NUP37, RPL37A-DT, STPG3-AS1, NRP1, OR4N2, COA1, SF3B1, LRRFIP1, AC064807.3, NAA40, BTNL9, ASAH1, ATP5F1D, FBXO36, TESMIN, MIR3928, RPS4XP13, ZNF705A, NALF2, ENSG00000278865, AC093766.1,
SHC4, HADH, KCNMB3, FGD5P1, AC087521.1, NSG1, CIAO2B, ENSG00000258893, AP005329.2, ZNF251, ACTN1-DT, ENSG00000276771, ZNF764, LOC105379196, ENSG00000256464, LOC100421787, MT-TY, TOGARAM2, JPH1, HOXD11, PRR5L, UNC5A, ABHD5, LINC03015, BNIP3L,
UBE2Q2P6, ENSG00000280530, ANKRD7, IFT25, LMF1-AS1, EYA3, ATP5MG, MRGBP, ENSG00000230564, BCL9, ENSG00000254185, BRD2, ZNF343, NEDD4L, BRPF3, ZNF295-AS1, AL355102.3, LOC100129456, FMO9P, PTPN7, GLIS2, AL161729.1, TMEM220-AS1, CKS2, UBL4A,
SLC8A1, HSPA12B, NF1P5, LOC124903372, OOEP, LINC01252, ENSG00000258776, ENSG00000237396, ENSG00000274617, JMJD1C, MLC1, SNRPA1-DT, SLC25A53, GMEB2, VTI1B, AC078850.2, AP1AR, ENSG00000248120, ARHGEF26, COL4A1, DNAAF1, CTNNA2, CCT6P1, MNX1, LINC01229,
SFT2D2, UQCC5, AC091769.2, ENSG00000234206, ENSG00000242440, ENSG00000263963, SFMBT1, TCEA2, DBR1, MAP10, CFAP91, RNA5SP490, RNF138, SAXO4, NAMPT-AS1, SPTSSB, FAM149DP, AC009163.7, ZNF696, CKLF, RNF152, ENSG00000244382, DMC1, CCDC142, UNC5B,
CUX2, RAPGEF3, BAG6, TIA1, MTND4LP30, WDR97, RBM18, APPBP2, GPR155, SLC26A3, FAM186A, ZNF8-DT, MTIF3, TSSK3, ENSG00000261029, BCL2L11, GMPR, ENSG00000224172, C11orf68, LPIN2, GUCY1A1, ENSG00000280129, ARK2C, ENSA, POLR2K,
ZNF670, POU3F2, APIP, CDC50B, RPS23P8, RNU6-235P, ELMOD3, SPATA4, DPPA3P10, CDC6, NDFIP2-AS1, ENSG00000229204, RPS2P3, SYDE2, ENSG00000234352, SNRNP40, C11orf52, KREMEN1, ZNF32, NSUN3, LOC100419515, HK1, SUPT16H, DYM, AC090517.2,
ZNF654, ITPKC, ANKFY1, NPVF, MIR5188, DHCR24, ENSG00000253228, TRAP1, BAG3, UBXN7, SIGMAR1, OSTM1, ENSG00000176912, NR1H3, COL2A1, UBL5P1, GPD2, SNORA70C, PI4KA, AC009269.4, RPL23P7, NENFP3, PCGF1, PAG1, DLX2-DT,
MIR181D, RAB27A, STX1B, ENSG00000237864, PARN, SPTBN5, LDC1P, AC006511.4, MRPL41, ACE, RPS10P6, KIAA0040, WDR31, GPR176-DT, ENSG00000237922, NOXA1, ENSG00000256943, RBP1, EIF2B1, AC008567.2, PACS1, ENSG00000233307, IRF2BPL, DZIP1L, ENSG00000229703,
ACBD3, GPALPP1, AMMECR1L, STXBP6, PRSS12, LNCOC1, OSBPL5, DMGDH, ENSG00000260714, EIF3E, METRNL, PPIL4, FAM228A, ENSG00000279584, NRBF2, VPS13A, FBXL9P, ATAD2, RTN3, RAD51-AS1, RCOR3, THRAP3, ENSG00000236681, FAM53B, DUSP5,
CT75, FBXO31, ENSG00000229947, BIRC3, SLC17A4, NAA38, LCMT2, SERTAD3-AS1, LINC01205, AL645608.1, DDX11-AS1, EPHA1, AC012615.1, ENSG00000267334, COL16A1, ALG6, ACVR2A, ENSG00000272523, CRYL1, AL390835.1, SPIN3, LINC02033, TMEM130, FGL1, ASF1B,
NR2F6, AGPAT5, BTK, P3H2, MTHFD2P7, TP53BP2, ENSG00000227028, C10orf88, MTA2, ZNF572, HTR3D, TOR1A, TNFRSF18, MT-TI, CDK5RAP3P1, ILK, ENSG00000262304, KRT38, AP001619.1, LOC613206, NOP2, TSPAN3, SUZ12, HAGH, CCT3,
OR4B1, SFPQ, AC009779.5, CDC14B, DENND3, EDF1, SLC60A2, RNA5SP48, MAF1, ALG3, PROSER2, MRPL55, AGTPBP1, CFAP90, REXO1, SCUBE3, PHOX2B, ANAPC13, ZKSCAN8, RILPL2, SPEF2, TC2N, C1QTNF12, GHITM, RAD18,
ENSG00000232375, HYCC2, ACOT8, SARS1, PIEZO2, PFDN6, TBK1, GIMAP1, ALX4, LOC124908064, LDHB, MEF2C, KDM4C, NF2, ENSG00000225880, PABPC1L, ANKRD34C-AS1, NTSR1, ZNF565, NPTXR, TMEM191B, ASB1, PPP1R37, PCDH9, GID8,
RPL26P3, STAG1, PDCD7, ENSG00000259580, RASIP1, AC087752.4, CORIN, AC084809.1, AASDHPPT, RNASEK, ENSG00000245552, IMPA2, ENSG00000225760, AP001363.2, ENSG00000142539, TAF5L, LINC02587, ZMPSTE24, GK, DGKE, NCOA6, PAIP2B, TMEM30A-DT, NIPSNAP3A, TBPL1,
OSBPL3, HSPA5, BNIP1, C2, GAB4, ERCC1, EIPR1, PTGDR, HECA, ESD, HNRNPDL, CD81-AS1, AL352984.1, AC009387.1, LCORL, KICS2, DCAF12, RAB33B, NBEA, ENSG00000268505, ERGIC2, AC008676.1, ENSG00000259459, DIP2C, ZIK1,
ENSG00000259115, WDR75, LINC01585, SLC43A1, MIR4433A, ENSG00000227540, AL391834.2, AC021549.1, FLOT1, OTUD6B-AS1, TRAF3IP3, RPL23AP82, APC2, LOC101927692, REEP4, PIGU, SLC16A2, GPAA1, WASHC2FP, TET3, CCR5AS, DPY19L2P1, TRDD2, DLX3, NOC3L,
RIPK1, HSFY1P1, HNRNPU, AL139412.1, FKBP4, KDM4F, ENSG00000269755, ENSG00000256615, RPS7, BHLHE22, ENSG00000254449, RNU6-8, AC069209.1, COG5, ZNF268, ENSG00000233108, RNU6-399P, BAALC, TRIM39, TMCC1-DT, MRFAP1L1, SPO11, FAM89A, STK40, ENSG00000261227,
ATP6V0A2, RANGAP1, FOSL1, LRIG3-DT, LY6S-AS1, RPL26L1, ARHGEF19, LOC124902534, LOC101928965, ZNF8, SIRAL2, NT5C1B, AP003717.1, LRIG2, LAMB4, LINC02201, LINC03014, ST3GAL2, HS2ST1, NECAP1, LINC03052, RNU6-908P, BBS7-DT, DLG2, CFAP77,
AGBL5, DNAJB4, ENSG00000279083, SH3KBP1, ENSG00000280255, AGTR1, ARPC3, IGFBP3, RIMKLB, ENSG00000229389, AC027088.1, PARAIL, TAS2R42, SLC5A2, MED24, STEAP2, SELENOT, DCTN6, ENTPD1, FRMD4B, AC012676.3, OR2B8, ENSG00000269014, NUDT13, TGFBR3,
RABGAP1L-DT, MRPL53, ENSG00000164393, PHYKPL, LOC105372061, LINC01022, TPR, SFXN1, EFCAB10, MIR196A2, SAP30BP, ENSG00000254273, ZNF148, CMYA5, HCFC1R1, FAM187A, ENSG00000283590, MIR5684, ENSG00000277986, AC027290.1, LDLRAD4, PRIM2, LOC389199, PRSS16, ENSG00000220745,
PGRMC1, C6orf136, ENSG00000266373, CFAP276, SIM2, FCRLB, ENSG00000223745, FOXJ2, RPS7P6, AC007036.2, MPZL1, PPP1R14C, S100A10, DSC2, PLXDC1, KCTD3, ENSG00000256966, UBE2L5, ZNF385B, FKBP7, RPS2, ITGB8-AS1, ENSG00000279613, MIR4258, LINC01686,
TCEAL5, WSCD2, BCAR4, TTYH3, NUDT1, PKIG, PRR12, SEZ6L2, CITED4, SLC2A5, PRMT7, FIRRM, KHNYN, CEP152, LOC105374235, SELENOI, ENSG00000256385, TEX56P, ENSG00000258445, CYC1, NLRC5, PCDH17, RNU6-7, RIT1, PANK2,
NEIL3, TBX19, MYRIP, RNY1P1, OR10AF1P, PLEKHA6, CRYBB2P1, USP6, MIRLET7F2, ENSG00000283162, DENND6B, AC106820.4, PIP4P2, HECW1, AL136982.7, ELAC1, RPL23AP8, LOC100130018, PAFAH2, ENSG00000282413, S1PR5, CAPN1-AS1, DPP4, TIMMDC1, PRAMEF1,
ALDH1A3, ADCY6-DT, APPL1, REV1, ZFAT, SFR1, LRRD1, NAF1, OGT, FUBP3, BORA, GJA4, ENSG00000259064, ENSG00000224334, TDRD6, B3GALT5, RITA1, AC006238.1, INO80E, RNU6-336P, WDR11-DT, ENSG00000270335, CSNK2B, LSM10, MAN1C1,
KCNQ5, AC073050.1, POMGNT2, MPP2, RPS6KB2, MCRIP2, JRKL, POLQ, LINC02777, IRAK1BP1, AC092966.1, KNTC1, AC022364.1, MYO7B, RNA5SP504, AC005288.1, MAFF, ENSG00000214077, AC015802.4, PSAP, ENSG00000277496, GARS1, FLJ40194, FAM117B, NUCB2,
ENSG00000283408, NEDD8-MDP1, ENSG00000105889, GSR, DNASE1L1, BAZ1A, MPZL2, MYH7B, USP25, PCDHB3, TMEM106C, ENSG00000254552, RPL10AP13, PPIH, CDC20, ENSG00000283269, OR2W1-AS1, PLBD1, FASTKD2, PDSS2, RASAL1, CFAP97D1, ENSG00000240006, ZNF546, ENSG00000243479,
PBK, ENSG00000267623, DUOX2, NACC2, ESPL1, MTMR2, ARMC8, SOD2, CYP26A1, PALB2, ENSG00000111671, MPV17, CARF, TPPP2, AC106744.1, ENSG00000237259, CLSTN1, TUBA3GP, KLHL6, AL662791.1, ENSG00000236710, TMEM59, MVK, AC026368.1, PRDM5,
BMPER, CHMP4B, AMMECR1, MEX3A, BEST3, STKLD1, ENSG00000223473, MTX2, ZMYM1, ENSG00000257668, DNAJC22, SLC39A1, AL691403.2, MEIKIN, NAV1, ANO6, AC063977.6, ENSG00000224467, IL18RAP, ENSG00000253338, FBXO9, MCTP1, BRWD3, PCSK4, ENSG00000271361,
COA6-AS1, OR52N2, ENSG00000283016, GSDMA, ASPSCR1, ENSG00000257155, FZD2, COX6A2, MECR, APBA3, LOC124900524, SYCP2L, LCE3B, MIR4757, ENSG00000259405, AL360181.4, SACS-AS1, LNX2, AC131235.3, ENSG00000249238, NFKBIB, SSR4P1, AP000547.3, CRTC2, CNEP1R1,
COQ10B, MERTK, SPDYE4, ENSG00000258748, VAMP7, ANAPC10, ENSG00000242147, AC099314.1, LOC124902629, ARL8B, TOMM7, CFAP54, CCDC74A, FRMD8, CLN5, SKAP1, ATP6V1B1-AS1, FAM157A, MIR1538, TOMM20, KDM5B, ZNF736, OSGEPL1, DEPDC1-AS1, AC015961.2,
CENPA, TNFRSF10A, FRS3, ENSG00000244062, DTL, ENSG00000225292, SNRPE, P4HB, STX11, ANAPC16, RNVU1-4, TENM4, IRX4, NBPF25P, SENP1, ENSG00000230980, PHOSPHO2, HELB, ADARB1, AC010336.3, ENSG00000230258, THUMPD3, WARS2-AS1, ENSG00000238108, ANKRD53,
UQCRH, ENSG00000231952, ZNF850, BHLHE22-AS1, MIR3943, AP5B1, ATP8B1-AS1, ENSG00000225914, RPS27P5, PELO-AS1, LINC02408, UBE2V2P4, METTL13, ZNF189, ASXL2, OSCP1, CNOT10, RN7SL174P, CITED1, ENSG00000228350, ENSG00000260774, MAP2K4P1, ENSG00000259273, AL353708.1, DHRS7B,
TBL3, ENSG00000237021, SELE, LINC01089, AC245014.1, SCYL2, PVALB, FRAS1, ENSG00000277112, ERH, SNX8, ENSG00000258732, ACSL3, PSMB3, SH2D3C, ENSG00000258017, ENSG00000272086, RN7SL646P, AC018557.2, ATP11C, YAF2, MTCYBP10, FGD2, TP53BP1, R3HDM4,
SLC4A4, ENSG00000262953, WARS1, AMFR, ENSG00000264845, DAW1, LINC02470, ENSG00000256167, ENSG00000232909, LRRC24, AC132872.1, FHOD1, RIIAD1, AC023310.4, MAL2, IL6ST, PIGK, FNDC1, HPN, UTP14A, NUBPL, ENSG00000255835, LOC105374989, TXLNB, RN7SL239P,
BEND7, SSPN, C1GALT1, ENSG00000272145, AMPD2, ENSG00000280229, RAMP2-AS1, RN7SL416P, CHST11, TRPM6, ENSG00000243440, VMAC, RPL27P12, CNOT9, MYEOV, APP-DT, TMPRSS11D, RPS11P4, TTC27, NKD2, ENSG00000256073, TOB1-AS1, CHMP4A, COL6A4P1, SBNO2,
EPS15L1, LDB1, LRRC8A, LOC286083, ENSG00000272822, ENSG00000258114, STX5, ARHGEF2, ENSG00000224943, ZNF605, TM6SF1, FBXO17, ENSG00000235790, ENSG00000258957, RPL13AP, PRKAR2A-AS1, RNU6-424P, AP5Z1, CLN8, AC083880.1, ZBTB8A, GAS7, PDE8B, CDT1, PPP1R9A,
BBC3, OSGEP, AC078802.1, ZNF649-AS1, NDUFA6-DT, AC114489.1, PIWIL4-AS1, ADCY10P1, AC087623.1, CTTNBP2NL, ENSG00000225236, ENSG00000226756, ELF3, UXS1, SLC9B2, TRAM1L1, ENSG00000264066, AC090952.2, LBHD2, SLC16A1P1, PAPLN, TMEM132E-DT, ZNF843, TYRO3, HCG20,
RGCC, NDUFS4, GUCY2D, ATXN3, UBE2E1, BTG2-DT, SYK, ATOSB, ENSG00000244541, ACSF3, AMHR2, AC010504.1, ENSG00000225975, ENSG00000159216, ARB2A, MEF2D, CRIP2, HCAR3, SCG3, NRBP2, ZC2HC1A, CASP8AP2, COMT, LOC105369736

Factor: RNF2 (ring finger protein 2)
